# regulation of nitrogen utilization

Organism: Mus musculus
Source: Gene Ontology annotations
Aspect: biological process
Evidence codes: IGI genetic interaction

Any process that modulates the frequency, rate or extent of nitrogen utilization.

Genes annotated directly (2):
- Bcl2 (B cell leukemia/lymphoma 2): acts upstream of or within, IGI with Bax PMID:9241272
- Bax (BCL2-associated X protein): acts upstream of or within, IGI with Bcl2 PMID:9241272

Further genes annotated to more specific terms (1):
Nr1h4

Identifier: GO:0006808
Parent terms: is a regulation of response to nutrient levels
Regulates: regulates nitrogen utilization
Child terms with annotated genes: positive regulation of nitrogen utilization (1); regulation of ammonia assimilation cycle (1)
